Organism: Rattus norvegicus
Source: miEAA, GO Annotations indirect mature

microRNAs (1):
- rno-miR-30a-5p

microRNA set: positive regulation of receptor recycling (GO:0001921)
